Organism: Homo sapiens
Source: Comparative Toxicogenomics Database

Marker or mechanism genes (4):
- CYB5R3 (cytochrome b5 reductase 3): PMID 16469290
- CYP1A2 (cytochrome P450 family 1 subfamily A member 2): PMID 12030840
- HBA1 (hemoglobin subunit alpha 1): PMID 3026948
- HBB (hemoglobin subunit beta): PMID 15929117

Disease: Methemoglobinemia
Identifier: MESH:D008708
